# positive regulation of type B pancreatic cell proliferation

Organism: Gallus gallus
Source: Gene Ontology annotations
Aspect: biological process
Evidence codes: IEA electronic annotation

Any process that activates or increases the frequency, rate or extent of type B pancreatic cell proliferation.

Genes annotated directly (1):
- PTPRN (protein tyrosine phosphatase, receptor type N): involved in, IEA

Identifier: GO:1904692
Synonyms: positive regulation of pancreatic B cell proliferation; positive regulation of pancreatic beta cell proliferation; up regulation of pancreatic B cell proliferation; up regulation of pancreatic beta cell proliferation; up regulation of type B pancreatic cell proliferation; up-regulation of pancreatic B cell proliferation
Parent terms: is a positive regulation of epithelial cell proliferation; is a regulation of type B pancreatic cell proliferation
Regulates: positively regulates type B pancreatic cell proliferation
